# hsa-miR-567

Organism: Homo sapiens
Source: Harmonizome dataset TargetScan Predicted Conserved microRNA Targets
Set type: microRNA
Association: target gene-microRNA associations predicted using conserved miRNA seed sequences
Measurement: association by computational motif search

microRNA 567. microRNAs (miRNAs) are short (20-24 nt) non-coding RNAs that are involved in post-transcriptional regulation of gene expression in multicellular organisms by affecting both the stability and translation of mRNAs. miRNAs are transcribed by RNA polymerase II as part of capped and polyadenylated primary transcripts (pri-miRNAs) that can be either protein-coding or non-coding. The primary transcript is cleaved by the Drosha ribonuclease III enzyme to produce an approximately 70-nt stem-loop precursor miRNA (pre-miRNA), which is further cleaved by the cytoplasmic Dicer ribonuclease to generate the mature miRNA and antisense miRNA star (miRNA*) products. The mature miRNA is incorporated into a RNA-induced silencing complex (RISC), which recognizes target mRNAs through imperfect base pairing with the miRNA and most commonly results in translational inhibition or destabilization of the target mRNA. The RefSeq represents the predicted microRNA stem-loop. [provided by RefSeq, Sep 2009] (NCBI Entrez Gene Database, 693152)

Genes (124):
OPA1, CCDC85C, DNMT3A, PSD2, OLA1, CPSF2, SIPA1L2, ARHGEF33, DENND5B, ACLY, QRICH1, SNAP91, CTBS, FGF5, RIC3, CADM2, TSGA10, UBE2N, CAMTA2, EIF4G3, TCEA1, SLC26A7, FST, SYNC, TSLIG3B,
NEUROD2, ZNF410, CTDSPL, FXR1, FAT4, UQCRB, DCAF17, CRACD, EIF4G2, GK, SGMS1, COL15A1, PUM1, USP54, TTC9, CNBP, CTNND2, HOXC8, MICOS10, JAZF1, EXPH5, NSD2, ARID1A, ERP44, ZSWIM6,
NTRK3, MB21D2, USP49, GABRB3, SMAD4, OLR1, MTREX, SMOC2, TRA2B, ORMDL2, CTCF, KANK4, DACH1, ATRN, IGFBP5, AKAP13, PPP2R5C, FNDC3B, INTS6, ANTXR2, R3HDM2, TNIK, SNX13, CCNT2, AZIN1,
ARID1B, FBXW2, ZNF207, PITPNB, SOX12, BCL11A, FBXL20, CSNK1G1, CSRNP3, NTN1, XRRA1, TRIQK, MMP11, WBP1, SETD6, GCH1, CCNY, LHFPL2, CISD3, NDFIP1, FBXO40, PGM3, TNRC6C, ZFAND5, ATG14,
ELL2, GAB1, EBF1, GABRB2, AP4E1, GIGYF2, RIMKLA, LPP, AFF4, ATF7, ZBTB38, CDC42SE2, KPNA4, UBN2, KCNN3, SLC1A2, EEF2K, MCTP2, AAK1, CPD, COX18, BNC2, ANKH, TNRC6B

Link: http://www.targetscan.org/cgi-bin/targetscan/vert_70/targetscan.cgi?mirg=hsa-miR-567
